Organism: Bos taurus
Source: Gene Ontology annotations
Aspect: cellular component
Further genes annotated only to more specific terms: 623
Evidence codes: IBA biological aspect of ancestor; IDA direct assay; IEA electronic annotation; ISS sequence or structural similarity

Genes annotated directly (9):
- AP3B2 (adaptor related protein complex 3 subunit beta 2): is active in, IEA
- KCNQ1 (potassium voltage-gated channel subfamily Q member 1): is active in, IEA
- MYO1D (myosin ID): located in, IEA; ISS (part of Purkinje cell layer of cerebellar cortex)
- VPS13A (vacuolar protein sorting 13 homolog A): is active in, IEA
- CYFIP1 (cytoplasmic FMR1 interacting protein 1): is active in, IBA | located in, IEA; ISS
- DTNBP1 (dystrobrevin binding protein 1): is active in, IBA | located in, ISS
- PICK1 (protein interacting with PRKCA 1): is active in, IBA | located in, ISS
- CDK5R1 (cyclin dependent kinase 5 regulatory subunit 1): located in, IDA PMID:17491008; IEA
- SV2A (synaptic vesicle glycoprotein 2A): is active in, IBA; IEA

Genes annotated directly: located in, IEA; ISS (5):
NMB, RAB13, SLC30A3, SLC6A3, SYP

Genes annotated directly: located in, IEA (74):
DVL1, ASIC2, SHANK1, GNA12, GABBR2, AURKA, ANKS1A, HDAC6, ATP13A2, CNR2, UBB, RAP1A, FAT3, DLG2, FLRT1, APP, SLC1A3, DNAAF4, RNF112, DBNL, DCX, TENM4, ATP7A, CALB1, TRPV1,
GRIN2A, DLG1, AMIGO1, NOTCH3, DLG3, POU4F1, LRRK2, ATCAY, RAB21, TAOK2, TBC1D24, RAB39B, UFL1, INPP5K, NEFL, MAPK8IP1, EXOC3, PRKN, GPR179, MAP2, NEU4, GRM1, MYO10, PARK7, DIP2A,
SLC12A5, KIF5C, SLC12A2, PLPPR1, IQGAP1, KIF5B, MAST1, SLC4A8, GRM2, EPHA8, TH, CPEB3, NF2, SLC32A1, STAU1, MAP7D2, DLG4, CLSTN1, ABI1, CLN3, VIM, STX4, DIP2B, WDR47

Genes annotated directly: is active in, IBA (50):
PCSK2, VIP, RGS9, RGS9BP, SSTR2, RGS11, RGS7, CNTN3, NPY1R, IGSF9B, RTN4, IFT20, OPRD1, ADCYAP1, NCAM2, TENM3, PTGS1, F1N1C2, TMIGD1, KCNN3, INPP5J, CDH2, DSC1, SSTR1, NPY4R,
STMN1, RPH3A, STMN3, STAU2, FXR1, PCSK1, FXR2, RGS7BP, NPBWR1, OPRL1, OPRM1, SSTR5, PRLHR, STMND1, NPBWR2, GIT1, A0A3Q1LQQ1, KCNN1, RIC3, TENM1, BBS7, GPR149, OPRK1, MCHR1, NAPEPLD

Genes annotated directly: located in, ISS; IEA (7):
CIB1 GLRA1 GPM6A GRP PNLIPRP2 PSEN1 SMN2

Genes annotated directly: is active in, IBA | located in, IEA (8):
LIMK1 PACRG KLHL14 CNTN2 PTGS2 ANKRD27 SLC6A4 TPH2

Genes annotated directly: located in, ISS (7):
- ADGRL1 (adhesion G protein-coupled receptor L1)
- CXADR (CXADR Ig-like cell adhesion molecule)
- DNM2 (dynamin 2)
- KCNAB2 (potassium voltage-gated channel subfamily A regulatory beta subunit 2)
- RAPGEF2 (Rap guanine nucleotide exchange factor 2)
- SLC17A6 (solute carrier family 17 member 6)
- VAMP7 (vesicle associated membrane protein 7)

GO term: neuron projection
A prolongation or process extending from a nerve cell, e.g. an axon or dendrite.
Identifier: GO:0043005
Synonyms: neuron process; neuron protrusion; neuronal cell projection
Parent terms: is a plasma membrane bounded cell projection
Child terms with annotated genes: axon (349); dendrite (323); stereocilium (45); neuron projection membrane (36); neuron projection terminus (58); neuron spine (81); rod spherule (1); kinocilium (9); cell body fiber (1); dendritic tree (323); photoreceptor cell cilium (91); neuron projection cytoplasm (45); proximal neuron projection (2)
